Organism: Gallus gallus
Source: Gene Ontology annotations
Aspect: molecular function
Evidence codes: IEA electronic annotation

Genes annotated directly (2):
- PCYOX1 (prenylcysteine oxidase 1): enables, IEA
- PCYOX1L (prenylcysteine oxidase 1 like): enables, IEA

Further genes annotated to more specific terms (10):
ERO1A ERO1B GFER LOC425662 P4HB QSOX1 QSOX2 SELENBP1 SUMF1 SUOX

GO term: oxidoreductase activity, acting on a sulfur group of donors, oxygen as acceptor
Catalysis of an oxidation-reduction (redox) reaction in which a sulfur-containing group acts as a hydrogen or electron donor and reduces oxygen.
Identifier: GO:0016670
Synonyms: oxidoreductase activity, acting on sulphur group of donors, oxygen as acceptor
Parent terms: is a oxidoreductase activity, acting on a sulfur group of donors
Child terms with annotated genes: prenylcysteine oxidase activity (2); sulfite oxidase activity (1); thiol oxidase activity (6); methanethiol oxidase activity (2); formylglycine-generating oxidase activity (1)
